Organism: Homo sapiens
Source: miEAA, miRTarBase mature

microRNAs (7):
- hsa-miR-106b-5p
- hsa-miR-17-5p
- hsa-miR-519d-3p
- hsa-miR-20b-5p
- hsa-miR-20a-5p
- hsa-miR-30b-5p
- hsa-miR-93-5p

microRNA set: WDR89
